# hsa-miR-196b-3p

Organism: Homo sapiens
Source: DIANA-TarBase v9

Targets supported by HITS-CLIP (15):
- GOLGA8A (golgin A8 family member A)
- CAV1 (caveolin 1)
- DENND5A (DENN domain containing 5A)
- RIPK4 (receptor interacting serine/threonine kinase 4)
- NUFIP2 (nuclear FMR1 interacting protein 2)
- FANCI (FA complementation group I)
- ITPRID2 (ITPR interacting domain containing 2)
- AHRR (aryl hydrocarbon receptor repressor)
- NARS2 (asparaginyl-tRNA synthetase 2, mitochondrial)
- PDIA6 (protein disulfide isomerase family A member 6)
- TTC17 (tetratricopeptide repeat domain 17)
- PDCD6-AHRR (PDCD6-AHRR readthrough (NMD candidate))
- LYN (LYN proto-oncogene, Src family tyrosine kinase)
- KCTD16 (potassium channel tetramerization domain containing 16)
- RAVER1 (ribonucleoprotein, PTB binding 1)

Targets supported by qCLASH (1):
- RPL23A (ribosomal protein L23a)
